# establishment of mitotic spindle localization

Organism: Candida albicans SC5314
Source: Gene Ontology annotations
Aspect: biological process
Evidence codes: IBA biological aspect of ancestor; IMP mutant phenotype

The cell cycle process in which the directed movement of the mitotic spindle to a specific location in the cell occurs.

Genes annotated directly (3):
- DYN1 (dynein heavy chain): acts upstream of or within, IMP PMID:15590831 | involved in, IBA
- CAALFM_CR07220CA (uncharacterized protein): involved in, IBA
- CAALFM_C407080CA (uncharacterized protein): involved in, IBA

Further genes annotated to more specific terms (2):
- CAALFM_CR01070WA (uncharacterized protein)
- NIP100 (Nip100p)

Identifier: GO:0040001
Synonyms: establishment of mitotic spindle localisation; mitotic spindle positioning; mitotic spindle positioning or orientation; spindle positioning involved in mitotic cell cycle
Parent terms: is a establishment of spindle localization; is a microtubule cytoskeleton organization involved in mitosis
Child terms with annotated genes: establishment of mitotic spindle orientation (3)
